mitotic centrosome separation
Mus musculus, Gene Ontology annotations

Separation of duplicated centrosome components at the beginning of mitosis. The centriole pair within each centrosome becomes part of a separate microtubule organizing center that nucleates a radial array of microtubules called an aster. The two asters move to opposite sides of the nucleus to form the two poles of the mitotic spindle.

Identifier: GO:0007100
Parent terms: is a centrosome separation; is a mitotic cell cycle process; part of mitotic nuclear division
Aspect: biological process
Evidence codes: IBA biological aspect of ancestor; IEA electronic annotation; IGI genetic interaction; IMP mutant phenotype; ISO sequence orthology

Genes annotated directly (5):
- Aurka (aurora kinase A): acts upstream of or within, IGI with Ndel1 PMID:17060449; IMP (occurs in early embryonic cell (metazoa)) PMID:19075002; IMP (occurs in fibroblast) PMID:19075002
- Nup62 (nucleoporin 62): involved in, IEA; ISO
- Kif11 (kinesin family member 11): acts upstream of or within, IMP PMID:12840069
- Ndel1 (nudE neurodevelopment protein 1 like 1): acts upstream of or within, IGI with Aurka PMID:17060449; IMP (occurs in fibroblast) PMID:17060449 | involved in, IBA
- Nde1 (nudE neurodevelopment protein 1): involved in, IBA
